Organism: Canis lupus familiaris
Source: Gene Ontology annotations
Aspect: biological process
Evidence codes: IBA biological aspect of ancestor; IEA electronic annotation

Genes annotated directly (1):
- CSN1S1 (casein alpha s1): involved in, IBA; IEA

GO term: response to dehydroepiandrosterone
Any process that results in a change in state or activity of a cell or an organism (in terms of movement, secretion, enzyme production, gene expression, etc.) as a result of a dehydroepiandrosterone stimulus.
Identifier: GO:1903494
Parent terms: is a response to lipid; is a response to alcohol; is a response to ketone
